Gene list: Human polyomavirus 12 large T antigen
Species: Homo sapiens
Database: Enrichr library Virus-Host PPI P-HIPSTer 2020
Set type: human proteins that interact, or are predicted to interact, with a virus or viral protein
Resource: http://phipster.org/

Genes (27):
- APP (amyloid beta precursor protein)
- ATM (ATM serine/threonine kinase)
- BRCA1 (BRCA1 DNA repair associated)
- CDK2 (cyclin dependent kinase 2)
- CSNK2A1 (casein kinase 2 alpha 1)
- CTNNB1 (catenin beta 1)
- CUL3 (cullin 3)
- EGFR (epidermal growth factor receptor)
- ELAVL1 (ELAV like RNA binding protein 1)
- EP300 (EP300 lysine acetyltransferase)
- ESR1 (estrogen receptor 1)
- FN1 (fibronectin 1)
- GRB2 (growth factor receptor bound protein 2)
- HSP90AB1 (heat shock protein 90 alpha family class B member 1)
- NPM1 (nucleophosmin 1)
- RB1 (RB transcriptional corepressor 1)
- RBL1 (RB transcriptional corepressor like 1)
- STAT3 (signal transducer and activator of transcription 3)
- SUMO2 (small ubiquitin like modifier 2)
- TERF1 (telomeric repeat binding factor 1)
- TERF2 (telomeric repeat binding factor 2)
- TK1 (thymidine kinase 1)
- TP53 (tumor protein p53)
- TP73 (tumor protein p73)
- TRIB3 (tribbles pseudokinase 3)
- VARS1 (valyl-tRNA synthetase 1)
- VCP (valosin containing protein)
